Organism: Drosophila melanogaster
Source: FlyBase phenotype annotations (phenotypic class, or the anatomical structure affected)
Aspect: phenotypic class

Genes whose perturbation gives this phenotype (31):
- Rh5 (Rhodopsin 5): Rh5<2> (third instar larval stage) PMID:27705783; Rh5<G> (third instar larval stage) PMID:27705783
- rdgC (retinal degeneration C): rdgC<306> PMID:18660806
- trpl (transient receptor potential-like): trpl<302> (third instar larval stage) PMID:20685989; trpl<MB03075> (third instar larval stage) PMID:20685989
- Galphaq (G protein alpha subunit q): Gαq<1> (third instar larval stage) PMID:27705783; Gαq<1> PMID:18660806
- btv (beethoven): btv<BG01771> (third instar larval stage) PMID:20685989
- Dop1R1 (Dopamine 1-like receptor 1): Dop1R1<PL00420> (adult stage) PMID:21455291
- pain (painless): pain<EP2451> PMID:21909389
- Nrg (Neuroglian): Nrg<849> PMID:18594510
- Pdp (Pyruvate dehydrogenase phosphatase): Pdp<e02351> (third instar larval stage) PMID:19325118
- rut (rutabaga): Adcy1<rut-1> PMID:18594510
- Rh6 (Rhodopsin 6): Rh6<G> (third instar larval stage) PMID:27705783; Rh6<1> (third instar larval stage) PMID:27705783
- Cds (CDP-diacylglycerol synthase): Cds<1> PMID:18660806
- ort (ora transientless): ort<EP6344> (recessive) PMID:16822982; ort<1> (recessive) PMID:16822982; ort<6> (recessive) PMID:16822982
- TrpA1 (Transient receptor potential cation channel A1): TrpA1<1> (third instar larval stage) PMID:20685989; TrpA1<1> (third instar larval stage) PMID:27705783; TrpA1<-AB-G4> (third instar larval stage) PMID:27705783; 5 more
- laza (lazaro): laza<1> PMID:18660806
- norpA (no receptor potential A): norpA<P24> (third instar larval stage) PMID:27705783; norpA<EE5> PMID:18660806; norpA<P24> PMID:18660806; 2 more
- Hdc (Histidine decarboxylase): Hdc<EP7860> (recessive) PMID:16822982; Hdc<JK910> (recessive) PMID:16822982; Hdc<EP24321> (recessive) PMID:16822982
- pyx (pyrexia): pyx<3> (larval stage) PMID:21909389
- Ir40a (Ionotropic receptor 40a): Ir40a<1> (adult stage, conditional) PMID:28736172
- HisCl1 (Histamine-gated chloride channel subunit 1): HisCl1<134> (recessive) PMID:16822982; HisCl1<EP73547> (recessive) PMID:16822982
- mbm (mushroom body miniature): mbm<N337> PMID:18594510
- Dgat2 (Diacylglycerol O-acyltransferase 2): Dgat2<KO> (larval stage) PMID:40442407
- dnc (dunce): Pde4<dnc-1> PMID:18594510
- CG1946 (uncharacterized protein): bishu-2<KO> (larval stage) PMID:40442407
- ato (atonal): ato<w> (third instar larval stage) PMID:20685989
- Dg (Dystroglycan): Dg<EP2241> (third instar larval stage) PMID:19325118; Dg<atu> (third instar larval stage) PMID:19325118
- rdgA (retinal degeneration A): rdgA<KS60> PMID:18660806
- ninaE (neither inactivation nor afterpotential E): ninaE<13> (larval stage, temperature conditional) PMID:21393546; ninaE<7> (larval stage, temperature conditional) PMID:21393546; ninaE<5> (larval stage, temperature conditional) PMID:21393546; 5 more
- iav (inactive): iav<hypoB-1> (third instar larval stage) PMID:20685989; iav<3621> (third instar larval stage) PMID:20685989
- ple (pale): ple<4> (adult stage, dominant) PMID:21455291
- santa-maria (scavenger receptor acting in neural tissue and majority of rhodopsin is absent): santa-maria<1> (larval stage) PMID:21393546; santa-maria<1> (third instar larval stage) PMID:27705783

Phenotype: abnormal thermotaxis
Phenotype that is any abnormality in thermotaxis (GO:0043052). 'thermotaxis' is defined as: 'The directed movement of a motile cell or organism in response to a temperature gradient. Movement may be towards either a higher or lower temperature.'
Identifier: FBcv:0000002
Synonyms: thermotaxis behavior defective; thermotaxis behaviour defective; thermotaxis defective
Parent terms: is a abnormal temperature response
